GOBP_LEFT_RIGHT_AXIS_SPECIFICATION
Homo sapiens, MSigDB 2026.2.Hs, GO biological process

left/right axis specification

Exact source: GO:0070986

Members (8):
- DLL1 (delta like canonical Notch ligand 1)
- NOTCH2 (notch receptor 2)
- PITX2 (paired like homeodomain 2)
- SETDB2 (SET domain bifurcated histone lysine methyltransferase 2)
- NOTCH1 (notch receptor 1)
- PKD1L1 (polycystin 1 like 1, transient receptor potential channel interacting)
- ZIC3 (Zic family zinc finger 3)
- CITED2 (Cbp/p300 interacting transactivator with ED-rich tail 2)
